Organism: Saccharomyces cerevisiae S288C
Source: Saccharomyces Genome Database phenotype annotations

Genes whose perturbation gives this phenotype (2):
- RCK2 (serine/threonine protein kinase RCK2): null, classical genetics, moderate growth defect after exposure to Cd2+ PMID:15341652
- TRR2 (thioredoxin-disulfide reductase TRR2): null, classical genetics PMID:19332553

Phenotype: oxidative stress resistance: decreased (cadmium(2+))
Parent terms: is a oxidative stress resistance: decreased
